Gene list: PMC6053425-41467 2018 5258 MOESM20 ESM.xlsx-DREAM MMBFoxM1 targets-Fischer M Et Al Nucleic Acids Res 2016 KCNIP3
Species: Homo sapiens
Database: Enrichr library Rummagene transcription factors
Study: PMC6053425
Set type: gene sets mined from supplementary tables of open-access papers
Resource: https://rummagene.com/

Genes (260):
ANLN ANP32E ARHGAP11A ARHGAP19 ARHGEF39 ARL6IP1 ASF1B ASPM ASXL1 ATAD2 ATAD5 ATF7IP AURKA AURKB BIRC5 BORA BRD8 BUB1 BUB1B BUB3 CACYBP CAND1 CBX3 CBX5 CCDC34
CCNA2 CCNB1 CCNB2 CCNF CDC20 CDC25A CDC25B CDC25C CDCA2 CDCA3 CDCA5 CDCA8 CDK1 CDKN2C CDKN2D CDKN3 CENPA CENPE CENPF CENPL CENPN CENPO CENPW CEP192 CEP295
CEP55 CHEK2 CIP2A CIT CKAP2 CKAP2L CKAP5 CKS1B CKS2 CMC2 CMSS1 CNOT1 DARS2 DBF4 DCLRE1C DCP2 DEPDC1 DEPDC1B DLGAP5 DR1 DTL DZIP3 E2F8 ECT2 EIF2AK3
EIF3B EIF4E ESCO2 ESPL1 EZH2 FAM110A FBXO5 FNBP4 FZR1 G2E3 GAS2L3 GPSM2 GRK6 GTPBP2 GTSE1 H2AC21 H2AC4 H2AC8 H2AX H2AZ1 H2AZ2 H2BC10 H2BC13 H2BC21 H2BC4
H2BC5 H2BC6 H2BC7 H2BC8 H3C13 H3C14 H3C15 H4C1 H4C11 H4C12 H4C13 H4C14 H4C15 H4C16 H4C2 H4C3 H4C4 H4C5 H4C6 H4C8 H4C9 HASPIN HJURP HMGB2 HMMR
HNRNPA0 HNRNPA1 HNRNPA1L2 HNRNPA1L3 HNRNPA2B1 HYLS1 IFT80 ILF3 INCENP INTS7 IPO11 IQGAP3 JPT1 KCTD9 KIF11 KIF14 KIF15 KIF18A KIF18B KIF20A KIF20B KIF23 KIF24 KIF2C KIF4A
KIF4B KIFC1 KMT5A KNSTRN KPNA2 KPNB1 LARP7 LBR LDLR LIAS LIN9 LMNB1 LSM3 LSM5 MAD2L1 MDC1 METTL4 MIS18BP1 MKI67 MRPS18B MTF2 MTFR2 MXD3 MZT1 NCAPD2
NCAPG NCAPH NDC1 NDC80 NEK2 NUCKS1 NUDCD2 NUF2 NUP205 NUP35 NUP98 NUSAP1 ODF2 OIP5 PARPBP PCNT PDS5B PGAP2 PGP PHF19 PIF1 PIM1 PIMREG PLK1 PLK4
POC5 POLE PPP1R10 PRC1 PRR11 PSRC1 PTGES3 PTTG1 PTTG2 PTTG3P RACGAP1 RAD21 RAD54L RANGAP1 REEP4 REXO5 RFWD3 RNF26 RRM2 RSBN1 RUMY1 RUMY2 RUMY3 RUMY4 SACK1D
SCLT1 SF3B3 SFPQ SGO1 SGO2 SKA1 SKA2 SLC25A40 SMC3 SMC4 SMCHD1 SMIM14 SPAG5 SPC25 SS18 STIL STK17B TACC3 TAF5 TCERG1 TICRR TOMM40 TOP2A TOR1AIP1 TPX2
TROAP TTF2 TTK TUBA1C UBE2C UBE2S UBE2T USP1 WEE1 ZGRF1
